Set: PMC7362484-13073 2020 760 MOESM5 ESM.xlsx-TSS-PDGFRA PDGFRA
Species: Homo sapiens
Database: Enrichr library Rummagene kinases
Study: PMC7362484
Set type: gene sets mined from supplementary tables of open-access papers
Resource: https://rummagene.com/

Genes (114):
- AARS1 (alanyl-tRNA synthetase 1)
- ABTB1 (ankyrin repeat and BTB domain containing 1)
- ACVR1C (activin A receptor type 1C)
- AJUBA (ajuba LIM protein)
- ALDH2 (aldehyde dehydrogenase 2 family member)
- AMOT (angiomotin)
- ASNS (asparagine synthetase (glutamine-hydrolyzing))
- ASXL3 (ASXL transcriptional regulator 3)
- ATF4 (activating transcription factor 4)
- ATF7IP (activating transcription factor 7 interacting protein)
- BARD1 (BRCA1 associated RING domain 1)
- BCL2 (BCL2 apoptosis regulator)
- BMF (Bcl2 modifying factor)
- BMP3 (bone morphogenetic protein 3)
- BMPR1B (bone morphogenetic protein receptor type 1B)
- CEP44 (centrosomal protein 44)
- CITED2 (Cbp/p300 interacting transactivator with ED-rich tail 2)
- CLYBL (citramalyl-CoA lyase)
- DDAH2 (DDAH family member 2, ADMA-independent)
- DDIT3 (DNA damage inducible transcript 3)
- DDR1 (discoidin domain receptor tyrosine kinase 1)
- DUT (deoxyuridine triphosphatase)
- EIF2D (eukaryotic translation initiation factor 2D)
- ELOVL2 (ELOVL fatty acid elongase 2)
- ESRRG (estrogen related receptor gamma)
- EXPH5 (exophilin 5)
- FADS3 (fatty acid desaturase 3)
- FAM167A (family with sequence similarity 167 member A)
- FOSL2 (FOS like 2, AP-1 transcription factor subunit)
- FOXA2 (forkhead box A2)
- FOXO3 (forkhead box O3)
- FZD4 (frizzled class receptor 4)
- GAB1 (GRB2 associated binding protein 1)
- GPD2 (glycerol-3-phosphate dehydrogenase 2)
- GPR161 (G protein-coupled receptor 161)
- GPSM3 (G protein signaling modulator 3)
- GPT2 (glutamic--pyruvic transaminase 2)
- GRB7 (growth factor receptor bound protein 7)
- GRTP1 (growth hormone regulated TBC protein 1)
- GSN (gelsolin)
- HDAC9 (histone deacetylase 9)
- HECA (HECA ribonucleoprotein granule regulator)
- HIBADH (3-hydroxyisobutyrate dehydrogenase)
- HMG20B (high mobility group 20B)
- HMGB2 (high mobility group box 2)
- HPSE (heparanase)
- JADE1 (jade family PHD finger 1)
- KANK2 (KN motif and ankyrin repeat domains 2)
- KIT (KIT proto-oncogene, receptor tyrosine kinase)
- LPAR2 (lysophosphatidic acid receptor 2)
- LTBP1 (latent transforming growth factor beta binding protein 1)
- MAML3 (mastermind like transcriptional coactivator 3)
- MANEA (mannosidase endo-alpha)
- MGST1 (microsomal glutathione S-transferase 1)
- MXI1 (MAX interactor 1, dimerization protein)
- NBR1 (NBR1 autophagy cargo receptor)
- NCAM2 (neural cell adhesion molecule 2)
- NETO1 (neuropilin and tolloid like 1)
- NFIB (nuclear factor I B)
- NR2F2 (nuclear receptor subfamily 2 group F member 2)
- NT5M (5',3'-nucleotidase, mitochondrial)
- OGT (O-linked N-acetylglucosamine (GlcNAc) transferase)
- PAX6 (paired box 6)
- PCBP3 (poly(rC) binding protein 3)
- PLLP (plasmolipin)
- POU3F2 (POU class 3 homeobox 2)
- PPARGC1A (PPARG coactivator 1 alpha)
- PPFIA4 (PPFI scaffold protein A4)
- PPM1J (protein phosphatase, Mg2+/Mn2+ dependent 1J)
- PPP1R15B (protein phosphatase 1 regulatory subunit 15B)
- PROCA1 (protein interacting with cyclin A1)
- PSD3 (pleckstrin and Sec7 domain containing 3)
- PTAR1 (protein prenyltransferase alpha subunit repeat containing 1)
- PTBP3 (polypyrimidine tract binding protein 3)
- RAB28 (RAB28, member RAS oncogene family)
- RAB33A (RAB33A, member RAS oncogene family)
- RABGAP1L (RAB GTPase activating protein 1 like)
- RDM1 (RAD52 motif containing 1)
- RHOBTB3 (Rho related BTB domain containing 3)
- RNF144A (ring finger protein 144A)
- RNF152 (ring finger protein 152)
- RNF182 (ring finger protein 182)
- ROR2 (ROR family WNT receptor 2)
- RPA1 (replication protein A1)
- SEMA5B (semaphorin 5B)
- SERPINE2 (serpin family E member 2)
- SIPA1L3 (signal induced proliferation associated 1 like 3)
- SIX5 (SIX homeobox 5)
- SLC25A23 (solute carrier family 25 member 23)
- SLC3A2 (solute carrier family 3 member 2)
- SMIM20 (small integral membrane protein 20)
- SOCS5 (suppressor of cytokine signaling 5)
- SORBS1 (sorbin and SH3 domain containing 1)
- SOX2 (SRY-box transcription factor 2)
- SP1 (Sp1 transcription factor)
- STXBP6 (syntaxin binding protein 6)
- TAGLN2 (transgelin 2)
- TBX6 (T-box transcription factor 6)
- TCF4 (transcription factor 4)
- TLE6 (TLE family member 6, subcortical maternal complex member)
- TLR5 (toll like receptor 5)
- TRIQK (triple QxxK/R motif containing)
- TSC22D2 (TSC22 domain family member 2)
- TSC22D3 (TSC22 domain family member 3)
- TSKU (tsukushi, small leucine rich proteoglycan)
- TXNIP (thioredoxin interacting protein)
- TXNRD3 (thioredoxin reductase 3)
- UBAC2 (UBA domain containing 2)
- VCPIP1 (valosin containing protein interacting protein 1)
- WWC2 (WW and C2 domain containing 2)
- YPEL3 (yippee like 3)
- ZBTB8B (zinc finger and BTB domain containing 8B)
- ZDHHC2 (zDHHC palmitoyltransferase 2)
- ZFAND1 (zinc finger AN1-type containing 1)
